Gene set: GOBP_SRP_DEPENDENT_COTRANSLATIONAL_PROTEIN_TARGETING_TO_MEMBRANE_SIGNAL_SEQUENCE_RECOGNITION
Species: Homo sapiens
Database: MSigDB 2026.2.Hs, GO biological process
Description: SRP-dependent cotranslational protein targeting to membrane, signal sequence recognition
Exact source: GO:0006617

Members (16):
SRP72, RN7SL3, SRP9, SRP14, SNAP25-AS1, ENSG00000283175, SRPRA, RN7SL1, SRP19, SRP54, SRP68, GJD2-DT, TTC9-DT, SRPRB, RN7SL2, BHLHE40-AS1
